Organism: Homo sapiens
Source: ChEA3 tissue library, pancreas
Content: genes co-expressed with the factor in samples of this tissue

Co-expressed genes (300):
RP11-934B9.3 NIT1 SLC50A1 RCCD1 THOC6 TMEM143 GALE ZFYVE19 TARS2 NUDT8 KRT18P4 TRPT1 HAUS4 CCHCR1 METTL25B RP11-5A19.5 SLC29A2 RP11-486A14.1 KAZALD1 RNPEP FOXRED1 GRB7 C1orf35 MECR PPOX
RABGGTA MACROD1 FLAD1 MPI JMJD7 ZNF341 USP9YP4 RPL18P10 ELOVL3 ACSF2 SPDEF FANCD2OS METTL26 IQGAP3 TTC9C BCKDK NMRAL1 POLD4 RPSAP21 POLL HFE MTARC2 NOC4L MUTYH MTG1
MEAK7 EIF2D ARHGAP8 ACTMAP ADAM15 TKFC AC069542.1 ADPRS RPS7P3 MTX1 HCFC1R1 RP11-568K15.2 ADAM8 GRTP1 NR1H3 LRRC45 ADAM1B KRT19 LBHD1 MTND5P27 AAAS ANKRD16 MMEL1 JMJD4 GBA1LP
ZNF691 HSD17B7P2 SLC68A2P DDB2 PRSS36 TEDC1 SLC68A1 TMEM139 FDPS ABHD11 NTHL1 RCE1 AC008065.1 DTX2 BIK TUT1 FOXC1 OGFOD2 NEK8 RP11-211A18.2 FAM111A EHMT2 MCRIP2 KYAT1 RP11-696L21.2
SIRT3 FAM86C2P SLC16A4 EFNA4 PSORS1C1 MVD LEMD1 EIF2B2 YPEL5P2 RP11-1072C15.1 BGLAP CDK2AP2 PACSIN3 ANKRD18B C14orf93 GALNT6 B4GALT3 RPL6P8 CCDC24 PLAAT3 RP11-347C12.12 IGHVII-20-3 PRSS51 RP11-356M20.1 RP11-402L1.12
USP21 NPRL3 COQ6 OR7E46P FGF22 FUZ FBXL8 RP11-544M22.3 ACOT4 PRSS30P SLC39A11 NFS1 NDUFS8 NUDT22 HAGHL PLPP2 ZG16B RP1-303A1.1 MSTO1 RARS1P1 ACD AKR7L RP11-22C11.1 METTL17 SPATA20
ENTREP3 ELOVL1 SMUG1 MVB12A NUBP2 OBSCN-AS1 PPCDC ZFYVE21 IVD CREG2 DOC2A PIWIL1 CASP8 GSDMC RP11-5O23.1 CPLANE2 RP11-122G18.7 NAPRT RBMX2P3 ATF6B RP11-134G8.6 RP4-633I8.3 KLC4 ZDHHC16 AQP5
DCST2 PRICKLE4 RP11-452G18.2 RAB25 ZNF408 NUDT17 CAPN12 BTBD16 PPP4C GLB1L TSPAN4 C15orf62 OXA1L CPNE7 NKPD1 TBL3 AVPI1 RP11-58A11.2 ST6GALNAC1 COQ9 TMUB2 TMEM79 QPCTL TONSL HMGB1P8
DCPS LTB4R2 CRIPTO3 RPS26P28 ALG1L9P CDT1 PLAU RP11-364L4.1 SPRN PNPLA3 NAGPA RP11-356M20.2 RPS19P3 TRAP1 PYCR3 MSH5 TSPAN1 DOK7 TVP23BP1 ENDOV BDH1 MAGOH3P TMEM234 PXMP2 IL15RA
PAM16 DRC12 RPL23AP58 C2CD4D DBF4B CFAP119 AXL TMEM253 RPSAP69 AC074117.13 TRAF5 PRR23C TEDC2 RP11-141C7.3 ETV4 RP11-161H23.8 OTUB1 ACY1 RP11-460I13.6 RBMS2 CH17-60O17.11 IGHVII-44-2D NFATC2IP RP11-506B6.7 RAD9A
ALDH3B1 CHTF18 EFNA3 RP4-612C19.1 RHBDL1 GFER C11orf68 UBE2I TEX22 RP11-310N16.1 SRPK3 PLAAT4 PRR11 CKLF-CMTM1 ENO3 CTB-1144G6.5 TTC31 OSTCP5 MELTF TMEM134 RP11-425L10.1 ANKRD9 FAM86C1P RPL3P13 TMEM265
HROB METTL27 AC074019.2 CCDC142 PTBP1P PSORS1C2 FTLP10 URAHP TMEM121 PYCR2 TRPV1 RAB42 ANKRD18A PAQR7 DGAT1 SCRN2 S100A16 ZNF696 GTPBP3 LMF1 TRADD RP11-1O7.1 COASY TYSND1 SIGIRR

Transcription factor: CREB3L4 (cAMP responsive element binding protein 3 like 4)
